Organism: Homo sapiens
Source: miEAA, GO Annotations indirect mature

microRNAs (26):
hsa-miR-103a-3p, hsa-miR-107, hsa-miR-10b-5p, hsa-miR-124-3p, hsa-miR-128-3p, hsa-miR-130a-3p, hsa-miR-135a-5p, hsa-miR-135b-5p, hsa-miR-137-3p, hsa-miR-145-5p, hsa-miR-152-3p, hsa-miR-15a-5p, hsa-miR-206, hsa-miR-25-3p, hsa-miR-29a-3p, hsa-miR-29c-3p, hsa-miR-30b-5p, hsa-miR-32-5p, hsa-miR-335-5p, hsa-miR-34a-5p, hsa-miR-367-3p, hsa-miR-375-3p, hsa-miR-624-3p, hsa-miR-663a, hsa-miR-7-5p,
hsa-miR-92a-3p

microRNA set: negative regulation of leukocyte adhesion to arterial endothelial cell (GO:1904998)
